# Human adenovirus 14 fiber protein (gene: L5)

Organism: Homo sapiens
Source: Enrichr library Virus-Host PPI P-HIPSTer 2020
Set type: human proteins that interact, or are predicted to interact, with a virus or viral protein
Resource: http://phipster.org/

Genes (33):
SRC BTNL2 CD55 CFHR2 APOH EP300 CFHR1 C4BPA CSMD1 FN1 ARHGEF4 CFH CSNK2A1 SEZ6L2 CD46 STAT3 VCAM1 STAT1 GRB2 CXADR SELP BRCA1 BAG3 CSMD2 VSIG8
CD8A NOTCH1 ATM C4BPB F13B CSMD3 SVEP1 ILK
